Organism: Drosophila melanogaster
Source: Gene Ontology annotations
Aspect: biological process
Evidence codes: IGI genetic interaction; IMP mutant phenotype

Genes annotated directly (4):
- Cdk5alpha (Cdk5 activator-like protein): involved in, IGI with ninaE PMID:22388889
- Mekk1 (Mekk1): involved in, IGI with ninaE PMID:22388889
- ninaA (neither inactivation nor afterpotential A): involved in, IMP PMID:19339992
- Cdk5 (Cyclin-dependent kinase 5): involved in, IGI with ninaE PMID:22388889

GO term: intrinsic apoptotic signaling pathway in response to endoplasmic reticulum stress
The series of molecular signals in which an intracellular signal is conveyed to trigger the apoptotic death of a cell. The pathway is induced in response to a stimulus indicating endoplasmic reticulum (ER) stress, and ends when the execution phase of apoptosis is triggered. ER stress usually results from the accumulation of unfolded or misfolded proteins in the ER lumen.
Identifier: GO:0070059
Synonyms: apoptosis in response to ER stress; apoptosis triggered by ER stress; endoplasmic reticulum stress-induced apoptosis; ER stress-induced apoptosis; intrinsic apoptotic signaling pathway induced by endoplasmic reticulum stress
Parent terms: is a response to endoplasmic reticulum stress; is a intrinsic apoptotic signaling pathway
